Gene set: PMC7579924-12920 2020 778 MOESM3 ESM.xlsx-AA-Gene 1 TEAD1
Species: Homo sapiens
Database: Enrichr library Rummagene transcription factors
Study: PMC7579924
Set type: gene sets mined from supplementary tables of open-access papers
Resource: https://rummagene.com/

Genes (107):
- LAPTM4A (lysosomal protein transmembrane 4 alpha)
- CCNK (cyclin K)
- CWF19L1 (CWF19 like cell cycle control factor 1)
- TMEM59 (transmembrane protein 59)
- ETF1 (eukaryotic translation termination factor 1)
- SLC25A28 (solute carrier family 25 member 28)
- HAL (histidine ammonia-lyase)
- ACTR8 (actin related protein 8)
- TGOLN2 (trans-golgi network protein 2)
- KIR3DS1 (killer cell immunoglobulin like receptor, three Ig domains and short cytoplasmic tail 1)
- PSMB5 (proteasome 20S subunit beta 5)
- BRD2 (bromodomain containing 2)
- PKD2L1 (polycystin 2 like 1, transient receptor potential cation channel)
- MYO15A (myosin XVA)
- TMEM50A (transmembrane protein 50A)
- GRIK5 (glutamate ionotropic receptor kainate type subunit 5)
- KIR2DL5A (killer cell immunoglobulin like receptor, two Ig domains and long cytoplasmic tail 5A)
- KIR2DL5B (killer cell immunoglobulin like receptor, two Ig domains and long cytoplasmic tail 5B)
- NUDCD3 (NudC domain containing 3)
- AKT2 (AKT serine/threonine kinase 2)
- KIR3DL3 (killer cell immunoglobulin like receptor, three Ig domains and long cytoplasmic tail 3)
- BECN1 (beclin 1)
- KIR3DL1 (killer cell immunoglobulin like receptor, three Ig domains and long cytoplasmic tail 1)
- PCBP1 (poly(rC) binding protein 1)
- TCAP (titin-cap)
- ATG3 (autophagy related 3)
- TAS2R4 (taste 2 receptor member 4)
- CDH15 (cadherin 15)
- NPFFR1 (neuropeptide FF receptor 1)
- NCSTN (nicastrin)
- KIR2DL3 (killer cell immunoglobulin like receptor, two Ig domains and long cytoplasmic tail 3)
- CSNK1A1 (casein kinase 1 alpha 1)
- U2AF1 (U2 small nuclear RNA auxiliary factor 1)
- SNIP1 (Smad nuclear interacting protein 1)
- AMN (amnion associated transmembrane protein)
- PEBP1 (phosphatidylethanolamine binding protein 1)
- SUPT5H (SPT5 homolog, DSIF elongation factor subunit)
- NR1I3 (nuclear receptor subfamily 1 group I member 3)
- CBLL1 (Cbl proto-oncogene like 1)
- DYNLT1 (dynein light chain Tctex-type 1)
- SF3B5 (splicing factor 3b subunit 5)
- PSME3 (proteasome activator subunit 3)
- ATP6V0B (ATPase H+ transporting V0 subunit b)
- PTPRF (protein tyrosine phosphatase receptor type F)
- HLA-DRA (major histocompatibility complex, class II, DR alpha)
- SENP2 (SUMO specific peptidase 2)
- BMPR2 (bone morphogenetic protein receptor type 2)
- SLC22A1 (solute carrier family 22 member 1)
- SPRR1A (small proline rich protein 1A)
- GFM1 (G elongation factor mitochondrial 1)
- HRH3 (histamine receptor H3)
- KIR3DP1 (killer cell immunoglobulin like receptor, three Ig domains pseudogene 1)
- PAFAH1B1 (platelet activating factor acetylhydrolase 1b regulatory subunit 1)
- ALOX12B (arachidonate 12-lipoxygenase, 12R type)
- H1-0 (H1.0 linker histone)
- TECTA (tectorin alpha)
- NDUFV2 (NADH:ubiquinone oxidoreductase core subunit V2)
- SLC9A5 (solute carrier family 9 member A5)
- MYT1L (myelin transcription factor 1 like)
- KIR2DS1 (killer cell immunoglobulin like receptor, two Ig domains and short cytoplasmic tail 1)
- OPN1SW (opsin 1, short wave sensitive)
- APH1A (aph-1A gamma-secretase subunit)
- RNF10 (ring finger protein 10)
- HCRTR1 (hypocretin receptor 1)
- SLC6A16 (solute carrier family 6 member 16)
- RFC1 (replication factor C subunit 1)
- MEFV (MEFV innate immunity regulator, pyrin)
- KIR2DL2 (killer cell immunoglobulin like receptor, two Ig domains and long cytoplasmic tail 2)
- TARDBP (TAR DNA binding protein)
- KIR2DP1 (killer cell immunoglobulin like receptor, two Ig domains pseudogene 1)
- TJAP1 (tight junction associated protein 1)
- NENF (neudesin neurotrophic factor)
- KIR2DS5 (killer cell immunoglobulin like receptor, two Ig domains and short cytoplasmic tail 5)
- ABCF3 (ATP binding cassette subfamily F member 3)
- HPS1 (HPS1 biogenesis of lysosomal organelles complex 3 subunit 1)
- EPHA5 (EPH receptor A5)
- GUCA1B (guanylate cyclase activator 1B)
- NDUFA7 (NADH:ubiquinone oxidoreductase subunit A7)
- POLR1G (RNA polymerase I subunit G)
- KIR2DS3 (killer cell immunoglobulin like receptor, two Ig domains and short cytoplasmic tail 3)
- PTPN11 (protein tyrosine phosphatase non-receptor type 11)
- KIR2DL4 (killer cell immunoglobulin like receptor, two Ig domains and long cytoplasmic tail 4)
- PIPOX (pipecolic acid and sarcosine oxidase)
- GABRR2 (gamma-aminobutyric acid type A receptor subunit rho2)
- PPP2CB (protein phosphatase 2 catalytic subunit beta)
- SDC4 (syndecan 4)
- CUTA (cutA divalent cation tolerance homolog)
- PRDX2 (peroxiredoxin 2)
- GPBP1L1 (GC-rich promoter binding protein 1 like 1)
- KIR2DS4 (killer cell immunoglobulin like receptor, two Ig domains and short cytoplasmic tail 4 (gene/pseudogene))
- DHX8 (DEAH-box helicase 8)
- APLP2 (amyloid beta precursor like protein 2)
- KIR2DS2 (killer cell immunoglobulin like receptor, two Ig domains and short cytoplasmic tail 2)
- ATP6AP2 (ATPase H+ transporting accessory protein 2)
- PSMB1 (proteasome 20S subunit beta 1)
- GRHPR (glyoxylate and hydroxypyruvate reductase)
- KIR2DL1 (killer cell immunoglobulin like receptor, two Ig domains and long cytoplasmic tail 1)
- RABAC1 (Rab acceptor 1)
- CHMP2A (charged multivesicular body protein 2A)
- CXXC1 (CXXC finger protein 1)
- ANKFY1 (ankyrin repeat and FYVE domain containing 1)
- CBLL2 (Cbl proto-oncogene like 2)
- KIR3DL2 (killer cell immunoglobulin like receptor, three Ig domains and long cytoplasmic tail 2)
- ARF4 (ARF GTPase 4)
- SRRM2 (serine/arginine repetitive matrix 2)
- IK (IK cytokine)
- PHF14 (PHD finger protein 14)
